Organism: Danio rerio
Source: Alliance of Genome Resources curated wild-type expression
Aspect: zebrafish anatomy

Genes expressed here (2):
- avp (arginine vasopressin): (Larval:Day 5, immunohistochemistry) PMID:24127437
- oxt (oxytocin): (Larval:Day 5, immunohistochemistry) PMID:24127437

Structure: preopticohypophyseal tract
Axon tract originating  from the two hemispheres of the neurosecretory preoptic areas  converging into the midline and terminating at the ventral part of the hypothalamus at the presumed location of the pituitary. Analogous to the supraopticohypophyseal tract in mammals.
Identifier: ZFA:0005789
Synonyms: preopticohypophyseal axon tract
Parent terms: is a white matter
